Transcription factor: Tcf12 (transcription factor 12) (part 2 of 8)
Species: Mus musculus
Database: UniBind robust binding sites
Method: ChIP-seq peaks with a well-placed motif match, within 1000 bases of a transcription start site; from most of the collection's experiments

Genes with a site, most supported first, continued:
Cdk6, Krit1, Ankib1, Cldn12, Abcb4, Tmem243, Sema3d, Gm29254, Armc10, Fbxl13, Orc5, 6030443J06Rik, 5031425E22Rik, Gm43566, Pus7, Tomm7, Klhl7, Kcnh2, Slc4a2, Tmub1, ENSMUSG00000105858, Prkag2, Kmt2c, Hadha, Hadhb,
Selenoi, Tmem214, Khk, Abhd1, Cad, Trim54, ENSMUSG00000101678, Gtf3c2, Eif2b4, Snx17, Nrbp1, Gm9970, Prr14l, Ctbp1, ENSMUSG00000097271, Tmem129, Tacc3, Poln, Haus3, Mxd4, Tnip2, Add1, Mir7036b, Rgs12, Dok7,
Sh3tc1, Ablim2, Gm20052, Stx18, Bod1l, Cpeb2, Fbxl5, Gm43184, Gm43183, Tapt1, Gm42984, 8030423F21Rik, Tbc1d19, Gm43837, Ugdh, Gm43552, Smim14, ENSMUSG00000107195, N4bp2, Apbb2, Atp8a1, Gm5108, Guf1, ENSMUSG00000107291, Gnpda2,
Ociad1, Dcun1d4, Sgcb, Gm43799, Usp46, Snora26, Dancr, Gm43416, Chic2, Pdgfra, Srd5a3, Uba6, Ythdc1, Mob1b, Areg, Parm1, ENSMUSG00000088949, Sdad1, Prdm8, ENSMUSG00000089809, Sec31a, Lin54, Coq2, Hpse, Aff1,
Nudt9, Gm43545, Gm43333, Lrrc8d, Cdc7, Btbd8, Pcgf3, ENSMUSG00000072762, Zfp605, Chfr, Ankle2, ENSMUSG00000104970, Fbrsl1, Gm42596, Ep400, Gm15559, 2900026A02Rik, Ficd, Tmem119, Coro1c, Ung, Mmab, Mvk, Gltp, Gm57857,
Acads, Cabp1, Rnf10, Gm13832, Gcn1, Bicdl1, Prkab1, Suds3, Wsb2, Ksr2, Fbxo21, ENSMUSG00000088085, Rasal1, Gm15749, Rpl6, Gm26205, Naa25, Tmem116, Mapkapk5, Adam1a, Gm42878, Acad12, Acad10, Brap, Pptc7,
Kdm2b, Gm38102, 4932422M17Rik, Clip1, Gm43797, Pitpnm2, Sbno1, ENSMUSG00000099144, Rilpl1, Gm43034, Gm42838, Dhx37, Aacs, Gm43474, Slc15a4, Sumf2, Tpst1, Rabgef1, Auts2, Cldn4, Wbscr25, Abhd11, Stx1a, Vps37d, Bcl7b,
Ssc4d, Lrwd1, Alkbh4, Orai2, Sh2b2, Cux1, Ift22, Fis1, Ache, Epo, Gnb2, ENSMUSG00000090873, Mospd3, ENSMUSG00000105408, Lrch4, Agfg2, Sp110-ps2, Nyap1, Spacdr, Zscan21, Cops6, Ap4m1, Mcm7, Lamtor4, Gm42815,
Adap1, Gpr146, Chlsn, Mafk, Mrm2, Nudt1, Tnrc18, ENSMUSG00000097559, Zdhhc4, ENSMUSG00000089889, Kdelr2, Gm20635, Daglb, Aimp2, ENSMUSG00000079109, Lmtk2, Bhlha15, Bri3, Trrap, Smurf1, Arpc1a, Atp5mf, Zkscan14, Cdk8, Slc46a3,
Katnal1, Gm15409, ENSMUSG00000108207, Casd1, C1galt1, Mios, Capza2, Zfp800, Impdh1, Ccdc136, Strip2, Mir182, Cep41, 2210408F21Rik, Chchd3, Slc35b4, Mtpn, Ptn, Parp12, 4930599N23Rik, Slc37a3, Braf, Dennd11, Cul1, ENSMUSG00000052241,
Ezh2, Zfp398, Zfp212, Zfp783, Zfp956, Repin1, Gm44965, Zfp775, Tra2a, Snx10, Chn2, 9130019P16Rik, Wipf3, Mturn, Gm28402, Znrf2, Ggct, Lsm5, Lancl2, E230016M11Rik, Eif2ak3, Krcc1, Mir8112, Rmnd5a, Chmp3,
ENSMUSG00000107406, Immt, Gm44771, 0610030E20Rik, Vamp8, Retsat, Elmod3, Wbp1, Rtkn, Dctn1, Bola3, Exoc6b, Sfxn5, Alms1, Tprkb, Nat8f1, Gmcl1, Gm44036, Aak1, 2610306M01Rik, Copg1, Rpn1, Gata2, ENSMUSG00000107561, Eefsec,
Kbtbd12, Gm44207, Plxna1, Txnrd3, Zxdc, Nup210, Tmem43, Chchd4, Nr2c2, Suclg2, Gm20696, Eif4e3, Trnt1, Sumf1, Bhlhe40, 0610040F04Rik, Arl8b, Lmcd1, Thumpd3, Gm43868, Brpf1, Gm43935, Camk1, Creld1, Emc3,
Fancd2, Tatdn2, Sec13, Raf1, ENSMUSG00000107994, Rpl32, Snora7a, ENSMUSG00000092625, Zfand4, Rassf4, Hnrnpf, Gm43863, Rasgef1a, Lrtm2, Adipor2, Fbxl14, Gm44124, Cecr2, Bcl2l13, Apobec1, Pex5, Clstn3, Ptpn6, Spsb2, Tpi1,
Gpr162, Lag3, Cops7a, Tapbpl, Ltbr, Tead4, Tulp3, Gm26770, Foxm1, Rhno1, Gm47861, Clec12a, Gabarapl1, ENSMUSG00000097675, Ybx3, Lrp6, Borcs5, Ddx47, Wbp11, BC049715, Pyroxd1, Cmas, Bcat1, Kras, Gm15706,
Gm43909, Fgfr1op2, Ints13, Klhl42, Ipo8, 2610017A05Rik, Resf1, Myadm, Prkcg, Tfpt, Prpf31, Tnnt1, Ppp6r1, Gm44878, Hspbp1, Zfp580, Rasl2-9, Zfp329, Zfp446, Dhx34, Bbc3, Sae1, 9330104G04Rik, Dact3, Pnma8b,
Mypop, ENSMUSG00000086533, Dmpk, Six5, Qpctl, Snrpd2, Rtn2, Ercc1, Klc3, Clasrp, Smg9, Xrcc1, Phldb3, Dedd2, Erf, Cic, Ccdc97, Rab4b, Snrpa, Actmap, Sertad3, Pld3, Zfp607b, Fbl, ENSMUSG00000109015,
Dll3, Zfp36, Gmfg, Hnrnpl, Actn4, Yif1b, Spint2, Zfp568, Zfp14, Gm26920, Zfp566, Nfkbid, Nphs1, Kirrel2, Lin37, Haus5, Gm21982, Tmem147, Tmem147os, Usf2, ENSMUSG00000097750, Scn1b, Uba2, Pdcd2l, Gm12758,
ENSMUSG00000086526, Kctd15, Rhpn2, Nudt19, ENSMUSG00000097509, Dpy19l3, Pop4, Gm28453, Zfp788, Zfp975, Etfb, Etfbl, Zfp175, Klk11, Kcnc3, ENSMUSG00000109491, Ap2a1, Prmt1, Irf3, Rpl13a, Gys1, Bax, Fut1, ENSMUSG00000003271, Lmtk3,
Grin2d, Kdelr1, ENSMUSG00000109962, Myod1, Ldha, Tsg101, E2f8, Nav2, Gas2, Mkrn3, Gm27252, Mtmr10, Gm45212, Nsmce3, Tm2d3, Mef2a, ENSMUSG00000109021, Gm44686, Chaserr, Mfge8, ENSMUSG00000108387, Zfp710, Gm21057, Idh2, Hddc3,
Man2a2, Furin, Crtc3, Zfp592, Rps17, Zfand6, 2610206C17Rik, Tmem126b, Rab30, ENSMUSG00000074024, Ddias, Usp35, Kctd21, Alg8, Aamdc, Aqp11, Gdpd5, Rps3, Snord15a, Gm15635, Ucp2, Coa4, Rab6a, Arhgef17, P2ry2,
Fchsd2, Arap1, ENSMUSG00000110195, Inppl1, Pgap2, Stim1, Smpd1, Apbb1, Dnhd1, Rrp8, Ilk, Tmem9b, 4930431P19Rik, Swap70, Eif4g2, Galnt18, Rras2, Pde3b, 4933406I18Rik, Knop1, Iqck, Polr3e, ENSMUSG00000053081, Usp31, Scnn1g,
Gga2, Ubfd1, Ears2, Ndufab1, Dctn5, Palb2, Tnrc6a, Arhgap17, Nsmce1, Sbk1, Cln3, Fimp1, Taok2, Maz, AI467606, Tbc1d10b, Zfp768, Zfp688, Stx4a, Fus, Pycard, Gm45205, Ate1, Nsmce4a, Tacc2,
Zranb1, Edrf1, Dhx32, Inpp5a, Cfap46, Gm16201, Echs1, Scgb1c1, C330022C24Rik, Bet1l, Ric8a, Gm45785, Ifitm2, Gm45717, B4galnt4, Rnh1, Phrf1, Eps8l2, Taldo1, Slc25a22, Pnpla2, Polr2l, Mob2, Ifitm10, Tnni2,
Tnnt3, Kcnq1, Nap1l4, Cars1, ENSMUSG00000086828, Osbpl5, Dhcr7, Ppfia1, Pnpla6, Shcbp1, Arglu1, Mir7654, 9530052E02Rik, Pcid2, ENSMUSG00000107742, Tfdp1, Upf3a, Coprs, Fbxo25, Erich1, ENSMUSG00000074461, Agpat5, Atp7b, Alg11, Nek3,
Ckap2, Kat6a, Ank1, Adam9, Tm2d2, ENSMUSG00000110148, Plekha2, Lsm1, Bag4, Hgsnat, Zfp703, Eif4ebp1, Wrn, Purg, Rbpms, Saraf, Prag1, Gm38414, Vps37a, Cnot7, Mtus1, Pcm1, Sorbs2, Pdlim3, Ufsp2,
Cfap96, Snx25, Gm15634, Cenpu, Casp3, Primpol, Cdkn2aip, Wwc2, Neil3, Sap30, Galnt7, Palld, Csgalnact1, Lzts1, Zfp963, Lpar2, Nr2c2ap, ENSMUSG00000079033, Slc25a42, Upf1, ENSMUSG00000110052, Rex1bd, Jund, ENSMUSG00000080058, Gm3336,
Mpv17l2, Ifi30, ENSMUSG00000110575, Mast3, Kcnn1, ENSMUSG00000020887, Ccdc124, Nr2f6, Ankle1, Abhd8, Pgls, Jak3, Zfp882, Zfp961, Smim7, Tmem38a, Large1, Prmt9, Lsm6, Zfp827, Inpp4b, Il15, Clgn, Pkn1, 1700067K01Rik,
Dcaf15, Brme1, Cc2d1a, Zswim4, D8Ertd738e, Mri1, Nfix, Rnaseh2a, Prdx2, Thsd8, 4921524J17Rik, 1700051O22Rik, Itfg1, Phkb, Lonp2, ENSMUSG00000074178, Siah1a, Zfp423, Rbl2, Bbs2, Mt3, Mt1, Pllp, Ciapin1, Coq9,
Polr2c, Dok4, Ccdc102a, Kifc3, Ndrg4, Setd6, Tk2, Cmtm4, Dync1li2, ENSMUSG00000110630, Pdp2, Cbfb, Phaf1, B3gnt9, Nol3, Zdhhc1, Atp6v0d1, ENSMUSG00000104168, Ripor1, Ctcf, Cenpt, Slc12a4, Dus2, Ddx28, Tango6,
Nfat5, Zfhx3, Phlpp2, Gm17344, Zfp612, Cmtr2, Vac14, Glg1, Fa2h, Wdr59, Znrf1, Cfdp1, Tmem170, Gabarapl2, Mon1b, Maf, Cmip, Taf1c, Usp10, ENSMUSG00000092329, 6430548M08Rik, Cibar2, Gm26971, Slc7a5, ENSMUSG00000074052,
Cyba, Cbfa2t3, Gm45894, Ankrd11, Tcf25, Def8, Rhou, Galnt2, Cog2, Arv1, Ttc13, Fam89a, Egln1, Irf2bp2, Tomm20, Pard3, Kbtbd3, Aasdhppt, Birc2, Cep57, Bkgd, Taf1d, Cep295, Slc36a4, Fbxl12,
Cdc37, Slc44a2, Kank2, Dock6, Epor, Pigyl, Rp9, Vps26b, Snx19, ENSMUSG00000111109, Prdm10, Ets1, Dcps, Rpusd4, Sir2l1, Cdon, Chek1, Msantd2, Tbrg1, Gm16096, Mir100hg, Sc5d, Tbcel, Tlcd5, Nlrx1,
Upk2, Il10ra, Bud13, Zw10, ENSMUSG00000105991, Dlat, Dixdc1, Cryab, Hspb2, Rdx, Acat1, Chrnb4, Ube2q2, Fbxo22, Etfa, Tspan3, Man2c1, Man2c1os, Prmt2ip, Cox5a, Fam219b, ENSMUSG00000097445, Clk3, Arid3b, Sema7a,
Islr2, Arih1, Fem1b, Calml4, Map2k5, Rpl4, Zwilch, Map2k1, Hacd3, Parp16, Mtfmt, Trip4, Ppib, Fbxl22, Mir190a, Tln2, Gm28731, Myo1e, Sltm, Cgnl1, Zfp280d, Gm27253, 4930509E16Rik, ENSMUSG00000111348, Tmod2,
Lysmd2, Gclc, Cilk1, Mto1, Gm17324, Gm47430, Slc17a5, Senp6, Irak1bp1, Gm37307, Ttk, Tent5a, Ube3d, Syncrip, Snhg5, 9430037G07Rik, 9330159M07Rik, Gm26611, Tmed3, Morf4l1, Adamts7, Plscr4, Slc9a9, Atp1b3, ENSMUSG00000056418,
Zbtb38, Faim, Armc8, Dbr1, Stag1, Pccb, Ppp2r3a, Cep63, Anapc13, ENSMUSG00000099491, Cdv3, Atp2c1, Pik3r4, Dusp7, Acy1, Abhd14b, Abhd14a, Rbm15b, Manf, ENSMUSG00000090207, Nprl2, Cyb561d2, Zmynd10, Rassf1, Tusc2,
Inka1, Klhdc8b, Ccdc71, Usp19, Ndufaf3, ENSMUSG00000103103, P4htm, ENSMUSG00000025646, Plxnb1, Cdc25a, Map4, Dhx30, Lrrfip2, Cmtm8, Stt3b, Rbms3, Gm17396, Oxsr1, Ctnnb1, Trak1, Snrk, Tcaim, Zfp445, Fyco1, Ppp2r3d,
Syp, Plp2, Gripap1, Pim2, Slc35a2, Wdr13, Xk, Bcor, Kdm6a, Slc9a7, Jade3, Ndufb11, Rbm10, Uxt, A230072C01Rik, Wdr44, Dock11, Septin6, Stag2, Zdhhc9, Bcorl1, Elf4, Firre, Mospd1, Slc9a6,
F8a, Flna, Dnase1l1, Gdi1, Fam50a, Plxna3, F8, Fundc2, Mtcp1, Brcc3, Cmc4, Pls3, Prkx, Prrg1, Klhl15, Spin4, Amer1, Eda2r, Med12, Zmym3, Nono, Rps4x, Hmgn5, Diaph2, Armcx1,
Zmat1, Fam199x, Tsc22d3, Phf8, Sh3kbp1, Rbbp7, Fancb, Mospd2, Tmsb4x, Prps2, Arhgap6, Mid1, Xkr4, Lypla1, Gm37988, Gm16041, Rgs20, Sntg1, Rrs1, Adhfe1, Snhg6, Tcf24, ENSMUSG00000104025, Slco5a1, Eya1,
Msc, ENSMUSG00000054493, Trpa1, Eloc, D030040B21Rik, Ly96, Gm45784, Gm28756, Gm15825, Tmem14a, B3gat2, Adgrb3, Ptp4a1, Mir5103, ENSMUSG00000102336, Ptpn18, ENSMUSG00000101223, Gm38049, Hs6st1, Lman2l, Cnga3, Txndc9, Chst10, Rfx8, Map4k4,
ENSMUSG00000103106, AI597479, Tpp2, Gm5700, Gm18303, Dnah7b, Tmeff2, Gm28323, Stat4, Stk17b, Hecw2, Pgap1, Ankrd44, Coq10b, ENSMUSG00000103030, Hspd1, Hspe1, ENSMUSG00000097649, Rftn2, Boll, ENSMUSG00000104310, 1700066M21Rik, 4930558J18Rik, Maip1, Tyw5,
Kctd18, Ndufb3, Hycc2, Casp8, Trak2, Als2, Gm973, Sumo1, Fam117b, Wdr12, ENSMUSG00000085965, Gm37198, Pard3b, Ino80dos, Ino80d, Gm28981, Creb1, Fzd5, Map2, Kansl1l, Ikzf2, Bard1, Fn1, Apol7d, ENSMUSG00000094655,
Tmem169, Pecr, Marchf4, Tmbim1, Cnot9, Usp37, Zfp142, Bcs1l, Rnf25, Stk36, Cyp27a1, Wnt10a, Mir375, Tuba4a, Dnajb2, Gm15179, Asic4, Slc4a3, Gm28387, Acsl3, Utp14b, Mrpl44, Serpine2, 2310015K22Rik, Irs1,
Slc19a3, Mir6353, Cab39, Spata3, 2810459M11Rik, ENSMUSG00000087538, Nppc, Akp-ps1, Chrnd, Dnajb3, Agap1, LOC102637806, Gbx2, Drc11, 4930434B07Rik, Ift54, Otos, ENSMUSG00000101995, Gpr35, Kif1a, Pask, Ppp1r7, Septin2, Sept2, Farp2,
Gm28536, Bok, D2hgdh, Panct2, Slco4c1, Ppip5k2, Pam, Cdh20, Relch, Pign, Phlpp1, Gm20753, Dsel, ENSMUSG00000097648, Nifk, Clasp1, Rnu4atac, ENSMUSG00000107722, ENSMUSG00000101179, Gm27184, Tmem185b, Ccdc93, Dpp10, Lypd1, Nckap5,
Zranb3, R3hdm1, Cxcr4, Thsd7b, Pfkfb2, Gm29427, Yod1, AA986860, Dyrk3, Eif2d, Gm37954, Slc45a3, Lemd1, Nfasc, Ppp1r15b, Gm26616, Plekha6, Mybph, Adora1, Platr1, Syt2, Ube2t, Ptprv, Shisa4, Ipo9,
Nav1, Lad1, Pkp1, Gm15850, Ddx59, 9230116N13Rik, ENSMUSG00000097448, 2310009B15Rik, Zbtb41, Rgs2, Brinp3, Ptgs2, Ptgs2os, Ivns1abp, ENSMUSG00000100954, Gm15479, Arpc5, Lamc2, Dhx9, Rgs8, Rnasel, C230024C17Rik, Teddm2, Mir8114, Gm25336,
BC034090, Xpr1, Tdrd5, ENSMUSG00000103705, Brinp2, 4930523C07Rik, ENSMUSG00000104111, Cacybp, 4933417C20Rik, Rabgap1l, Klhl20, Mettl13, Gm37644, Slc19a2, Atp1b1, Gm26685, 4930568G15Rik, Sft2d2, Tiprl, Creg1, Tada1, Rxrg, Pbx1, Nuf2, Nos1ap,
Tomm40l, Ufc1, Tstd1, Alyref2, ENSMUSG00000091993, ENSMUSG00000094668, Pea15a, Tagln2, Cfap45, Spta1, Rgs7, Fh1, Opn3, Chml, Sdccag8, Akt3, Gm26801, Zbtb18, Adss2, Cdc42bpa, Stum, Mixl1, H3f3a, H3f3aos, Tmem63a,
Lbr, Gm5533, Fbxo28, Susd4, Gm37542, Mtarc2, Iars2, Gm37785, Slc30a10, Gm2061, Tgfb2, Gm29491, Esrrg, Gm55759, Kcnk2, ENSMUSG00000104507, Cenpf, Smyd2, Gm28172, Vash2, Lpgat1, A730013G03Rik, Syt14, Lamb3, 4930503O07Rik,
Cd46, Cr2, Ppp1r14c, Akap12, Syne1, Ipcef1, Gm21321, Ulbp1, Katna1, Ginm1, B430219N15Rik, Samd5, Adgb, Rab32, ENSMUSG00000089023, Utrn, Phactr2, ENSMUSG00000019865, C330004P14Rik, Perp, Map7, Pde7b, H60b, Gm26581, Slc2a12,
LOC139637970, Tbpl1, Moxd1, Enpp1, Hey2, Nkain2, Clvs2, Gm15939, Rsph4a, Zup1, Calhm6, Hs3st5, ENSMUSG00000046463, Fyn, Gm16364, Rev3l, Traf3ip2os1, Slc60a2a, ENSMUSG00000065870, Snord3a, Amd1, Gpr6, Fig4, Ak9, Smpd2,
Ppil6, 9030612E09Rik, Bend3, Cd24a, Gm48066, Popdc1, Grik2, Ascc3, Rfx6, Vgll2, Dcbld1, Hsf2, 4930467K11Rik, Pkib, ENSMUSG00000055958, Septin10, Sowahc, P4ha1, Ddit4, Chst3, Slc29a3, Pcbd1, Ppa1, Tysnd1, Fam241b,
Tspan15, Kifbp, ENSMUSG00000105203, Atoh7, Reep3, Nrbf2, Egr2, Zfp365, Arid5b, 4930545H06Rik, Slc16a9, ENSMUSG00000037747, Bicc1, Ube2d1, Cisd1, Ipmk, Ggt1, Susd2, Gstt3, Gm20441, Smarcb1, Lss, Col18a1, Adarb1, Slx9,
Sumo3, Gm49325, Tspear, Krtap10-30, Krtap10-34, Krtap10-10, Krtap10-35, Krtap10-31, Cfap410, Icosl, Pdxk, C2cd4c, Gm25794, Fgf22, Rnf126, Palm, Gpx4, Stk11, Atp5f1d, Fam174c, Pwwp3a, Gamt, Dazap1, Apc2, Pcsk4,
Reep6, Adamtsl5, Abhd17a, Gm29093, Adat3, Scamp4, Dot1l, Sgta, ENSMUSG00000085779, Tjp3, Mfsd12, Celf5, Gna15, Sirt6, Gm10778, Glt8d2, Fhl4, Tmem263, Prdm4, Rtcb, Fbxo7, ENSMUSG00000097692, Syn3, Hsp90b1, ENSMUSG00000092686,
Ttc41, ENSMUSG00000054027, Igf1, Sycp3, Gas2l3, Bltp3b, Anks1b, Cfap54, Gm32468, Cdk17, Amdhd1, Ccdc38, Ntn4, Fgd6, Vezt, Gm49628, Ndufa12, Plxnc1, Socs2, 5730420D15Rik, Mrpl42, Ube2n, Eea1, Gm34574, ENSMUSG00000112544,
Gm15663, Gm36283, Syt1, E2f7, Bbs10, Rab21, ENSMUSG00000112301, Tmem19, Lgr5, Kcnmb4, Kcnmb4os2, Frs2, Gm48903, Rap1b, Gm4065, Dyrk2, Helb, Gm48435, Gm35696, Srgap1, Avpr1a, Mon2, Slc16a7, Marchf9, Dtx3,
Kif5a, Mbd6, ENSMUSG00000092593, Gli1, Stat6, ENSMUSG00000087163, Ptges3, Atp5f1b, Snord59a, ENSMUSG00000111947, Stat2, Cs, Smarcc2, Myl6, Mir6917, Dgka, Gdf11, Bloc1s1, Neurod4, Gm18755, Eif4enif1, Drg1, Slc35e4, Pes1, Gal3st1,
Mtfp1, Rnf215, Lif, Ascc2, Cabp7, Ewsr1, Rhbdd3, Mrps24, Pgam2, Myl7, Igfbp3, Upp1, Fignl1, 1700042O10Rik, 8430419K02Rik, Spred2, Actr2, ENSMUSG00000085035, Gm12034, Gm12037, Wdpcp, Mdh1, Ehbp1, ENSMUSG00000077621, ENSMUSG00000092626,
ENSMUSG00000085665, Xpo1, Usp34, Ccdc85a, Cimip6, ENSMUSG00000083990, Psme4, Chac2, Stc2, Bod1, Snrnp25, Ranbp17, Kcnip1, Slit3, Pank3, Wwc1, Ublcp1, Trim7, Rnf130, Zfp354b, ENSMUSG00000072982, Phykpl, Ube2b, Gm12204, Shroom1,
Gm74490, Gm12212, ENSMUSG00000054450, Rad50, Irf1, Lyrm7, Slc36a1, Glra1, Gria1, Galnt10, 2010001A14Rik, Irgm2, Obscn, Guk1, Mrpl55, 2610507I01Rik, ENSMUSG00000072898, Wnt9a, Pld6, Med9, Med9os, Rasd1, ENSMUSG00000098502, Drg2, Mief2,
Mir5100, Rnf112, Mfap4, Akap10, Ncor1, Lrrc75a, Mmgt2, Myocd, Zkscan6, Gas7, Usp43, Pik3r5, Mfsd6l, Myh10, Slc25a35, Pfas, Tmem107, Per1, Alox12b, Cyb5d1, Naa38, Kdm6bos, Sox15, Cd68, Tmem102,
Kctd11, Dlg4, Bcl6b, Gm21988, Rnasek, Gm12319, Eno3, Rabep1, Dhx33, Derl2, Mis12, Smim48, 9230020A06Rik, Mybbp1a, Spns2, Ube2g1, Zzef1, Cyb5d2, Or3a15-ps1, Pafah1b1, Mettl16, Sgsm2, Mir22hg, Rilp, Scarf1,
Slc43a2, ENSMUSG00000109715, Myo1c, Crk, Rflnb, Tlcd3a, Dbil5, Gemin4, Cpd, Nsrp1, Mir423, Cryba1, Pipox, Flot2, Eral1, Traf4, Tlcd1, Mir7653, Spag5, Pigs, Slc13a2, Nlk, Ccnq, Lyrm9, ENSMUSG00000084969,
Utp6, Crlf3, Rnf135, C030013C21Rik, Rffl, Pex12, E230016K23Rik, Ddx52, Mrm1, Ggnbp2, Chct1, Ppm1d, Tbx4, Vmp1, Ptrh2, Cltc, Ypel2, Ska2, Trim37, Gm11491, Supt4a, Mrps23, Akap1, Gm23507, Scpep1os,
Hlf, Cox11, Stxbp4, Ca10, Spag9, Tob1, Epn3, Chad, Lrrc59, Xylt2, Gm11542, Dlx3, Ngfr, Zfp652, Zfp652os, Abi3, Gngt2, B4galnt2, Ube2z, ENSMUSG00000078706, Hoxb9, Hoxb8, Hoxb3, ENSMUSG00000075589, Gm11537,
Mir152, Prr15l, Osbpl7, Gm11574, Npepps, Gm11592, Cisd3, Gm11629, Rpl19, Gm20644, Erbb2, Grb7, Msl1, Gm12359, Casc3, Cdc6, Igfbp4, Krt24, Krtap9-3, Krtap2-22, Krtap2-4, Krtap4-7, Gm52961, Krtap4-22, Krtap4-8,
Krtap4-9, Krtap4-26, Krtap4-27, Krtap4-16, Krtap9-21, P3h4, Klhl10, Nt5c3b, Hspb9, Kcnh4, Stat5b, Coasy, Psmc3ip, Wnk4, Rpl27, Vat1, Tmem106a, 4930417O22Rik, Mpp3, Mpp2, Hrob, Slc25a39, Fam171a2, C1ql1, Plcd3,
Acbd4, Hexim2, ENSMUSG00000092371, ENSMUSG00000085360, Rprml, Wnt9b, Wnt3, Crhr1, Tlk2, ENSMUSG00000099681, Tanc2, Ddx42, Ccdc47, Smarcd2, Ddx5, ENSMUSG00000086078, Fam20a, Abca8b, Abca5, Kcnj2, Sstr2, Cpsf4l, Gm11691, Ttyh2, Dnai2,
Nherf1, Grin2c, Fdxr, Otop2, Ush1g, Mrpl58, Caskin2, Tsen54, Itgb4, Trim47, Trim65, Fbf1, Evpl, Srp68, Rnf157, Prpsap1, Sphk1, Prcd, Jmjd6, Mettl23, Mgat5b, Sec14l1, Gm11729, Gm11734, Gm20708,
Engase, ENSMUSG00000093075, Ndufaf8, ENSMUSG00000043993, Bahcc1, Pcyt2, Dus1l, Fasn, Csnk1d, Narf, Wdr45b, Kif3c, Dtnb, Efr3b, Adcy3, Cenpo, Ptrhd1, Klhl29, Ldah, ENSMUSG00000112694, Rhob, Gm47391, Ttc32, Rdh14, 4930511A02Rik,
Cyria, Platr19, Trib2, ENSMUSG00000097580, E2f6, Kcnf1, Pdia6, Atp6v1c2, Gm49330, Asap2, Adam17, Gm49586, Ywhaq, Gm4419, Klf11, Mboat2, 2900060N12Rik, Cmpk2, Rnaseh1, Fam110c, Gm6993, Lamb1, Ccdc71l, Ferd3l, ENSMUSG00000114082,
Hdac9, Bzw2, Ankmy2, Sostdc1, Gm25438, Crppa, ENSMUSG00000091007, Arl4a, Arl4aos, Dock4, Zfp277, Immp2l, Stxbp6, Nova1, 3110039M20Rik, Heatr5a, Arhgap5, ENSMUSG00000064489, Gm47552, Sptssa, Mettl28, Srp54a, Slc25a21, Ttc6, Sstr1,
Trappc6b, Mia2, Fbxo33, Lrfn5, Prpf39, Fancm, Gm47870, Cdkl1, ENSMUSG00000020992, Nin, Trim9, ENSMUSG00000112945, Tmx1, Arid4a, 3110056K07Rik, Dact1, Daam1, Rtn1, Pcnx4, Dhrs7l, 4930447C04Rik, Six4, Gm33929, Gm8075, Gm11042,
ENSMUSG00000113031, Kcnh5, Syne2, Akap5, AI463170, Rab15, Max, Vti1b, Rad51b, Gm47752, ENSMUSG00000112545, ENSMUSG00000097729, Dcaf5, ENSMUSG00000044062, Plekhd1, Gm26796, Susd6, Gm47941, Smoc1, Rgs6, Zfyve1, Riox1, Gm26571, Acot2, Rnf113a2,
Syndig1l, Isca2, Npc2, Rps6kl1, Pgf, Nek9, Jdp2, Gm47863, Vash1, Zdhhc22, Tmem63c, Ngb, Nrxn3, Gtf2a1, ENSMUSG00000086689, Spata7, Foxn3, Gm26839, 1700064M15Rik, Efcab11, Tdp1, Calm1, Gm40557, Gm10432, Tc2n,
Fam181a, Gm29508, Ppp4r4, Dicer1, Gm47648, ENSMUSG00000088789, ENSMUSG00000113722, Glrx5, Tunar, Papola, Bcl11b, Hhipl1, Degs2, ENSMUSG00000112971, Yy1, Gm34220, Ankrd9, Traf3, Cdc42bpb, Mark3, 2810029C07Rik, Mir203, Kif26a, Akt1, Pld4,
ENSMUSG00000113830, Nudt14, ENSMUSG00000097476, Btbd6, Tedc1, Dync2i1, Esyt2, Dnah11, Sp4, D230030E09Rik, ENSMUSG00000096107, Gdi2, Net1, Wdr37, Gm48374, Gtpbp4, Larp4b, Dip2c, Gm48890, Chrm3, Ryr2, Edaradd, Ero1b, Lyst, Gng4,
Hecw1, Inhba, Amph, Stard3nl, Gm42683, Epdr1, Sfrp4, H2ac13, H2bc13, ENSMUSG00000105014, H4c11, H3c11, H4c6, H4c3, ENSMUSG00000106595, Carmil1, ENSMUSG00000085603, D130043K22Rik, Nrsn1, Agtr1a, Irf4, 1110046J04Rik, Nqo2, Psmg4, Slc22a23,
Cdyl, Nrn1, Gm47732, ENSMUSG00000100022, Snrnp48, ENSMUSG00000114638, Eef1e1, Gcnt2, Tmem14c, Gm26877, Edn1, Phactr1, Gm27007, Fam8a1, Gm37238, ENSMUSG00000095214, Wnk2, Susd3, Fgd3, Spin1, Nxnl2, Shc3, Diras2, Nfil3, Ror2,
Sptlc1, Gm48548, ENSMUSG00000025867, Rnf44, Gm31188, Unc5a, Zfp346, Nsd1, Pdlim7, B4galt7, Ddx46, Txndc15, Gm47071, Tgfbi, Smad5, Mir874, Mir6369, Hnrnpk, Rmi1, Ntrk2, Naa35, Tut7, ENSMUSG00000114354, Gas1, Dapk1,
Gm47602, Cntnap3, Zfp759, Zfp429, Zfp87, Gm26965, Zfp729b, Zfp729a, ENSMUSG00000114923, Srd5a1, Nsun2, Ube2ql1, Irx1, Irx4, Ndufs6, Mrpl36, Lpcat1, Tert, Nkd2, Tppp, Exoc3, ENSMUSG00000112964, Gpr150, Mctp1, Arb2a,
3110006O06Rik, Nr2f1, ENSMUSG00000114639, ENSMUSG00000089827, Adgrv1, Lysmd3, Cetn3, ENSMUSG00000097793, Mir9-2, ENSMUSG00000102969, Ccnh, Acot12, 4833422C13Rik, Ankrd34b, Fam151b, Mtx3, Lhfpl2, Otp, Pde8b, Zbed3, F2rl1, Gm48133, Fam169a, Enc1, Arhgef28,
Ptcd2, Mrps27, Cartpt, Mccc2, Ccdc125, Cenph, Rgs7bp, Htr1a, Dimt1, Kif2a, 3830408C21Rik, Zswim6, Ercc8, Ndufaf2, Plk2, Mocs2, Itga2, Itga1, Gm49395, Parp8, ENSMUSG00000086709, Paip1, Tmem267, 3110070M22Rik, Nim1k,
ENSMUSG00000114369, ENSMUSG00000090707, Gm3248, Gm3411, Gm3667, Gm3739, Abhd6, Pxk, Cfap20dc, 4930455B14Rik, Atxn7, Il3ra, Rpl15, Nkiras1, Ube2e2, Gng2, ENSMUSG00000114937, Dnajc9, Ppp3cb, 1810062O18Rik, Usp54, ENSMUSG00000099966, Zswim8, Kcnma1, Dlg5,
Hesx1, Erc2, Gm48005, Cacna2d3, Il17rb, Chdh, Eaf1, Mettl6, ENSMUSG00000088487, Timm23, Parg, Ogdhl, 1700024G13Rik, Chat, ENSMUSG00000097794, Slc18a3, ENSMUSG00000115523, Arhgap22, Glud1, Shld2, Gm17110, Wapl, ENSMUSG00000115007, Cdhr1, Nrg3,
Sh2d4b, Dydc1, ENSMUSG00000089901, Ero1a, Styx, Gm37257, Gm15222, ENSMUSG00000115100, Samd4, ENSMUSG00000115410, ENSMUSG00000087756, Otx2, Otx2os1, Gm49154, Slc35f4, Armh4, Rnase4, Ang, Slc39a2, Gm49256, Sall2, Abhd4, Mrpl52, Rem2, Cdh24,
Gm17606, Slc7a8, Homez, Slc22a17, Gm49130, Jph4, Gm23596, Emc9, Dhrs1, Nop9, Ltb4r2, Atp12a, Ift88, Xpo4, Gm49361, Zdhhc20, Rcbtb1, Nup58, Mtmr6, ENSMUSG00000101797, Tnfrsf19, Spryd7, Dleu7, Ints6, Fam167a,
Xkr6, Mir124a-1hg, Mir124a-1, Hmbox1, Ints9, Fbxo16, Gm48433, Zfp395, Gm48449, Elp3, Nuggc, Clu, Gulo, Adra1a, Pnma2, Gm20667, Kctd9, Cdca2, Nefm, R3hcc1, ENSMUSG00000114446, Gm49417, Ppp3cc, Slc39a14, Hr,
Dmtn, Xpo7, Gfra2, Lpar6, Lrch1, Slc25a30, Tpt1, Gm4285, Ccdc122, Lacc1, Rgcc, Kbtbd7, Cnmd, Gm9748, Tdrd3, Pcdh9, ENSMUSG00000115821, Tbc1d4, ENSMUSG00000053821, Mycbp2, Scel, Ednrb, ENSMUSG00000115548, Slitrk1, Slitrk5,
Gpc5, Tgds, Gpr180, Cldn10, Dzip1, Hs6st3, ENSMUSG00000097903, Ipo5, Farp1, Stk24, ENSMUSG00000075465, Nalcn, Itgbl1, Fgf14, Oxct1, ENSMUSG00000087221, Ptger4, Dab2, Wdr70, Nup155, Prlr, Tars1, Npr3, Mtmr12, Cdh6,
ENSMUSG00000097452, Retreg1, Marchf11, Fbxl7, Gm19883, Ctnnd2, Cmbl, Cct5, Atpsckmt, Rpl30, ENSMUSG00000115685, Kcns2, Rgs22, Fbxo43, Gm26766, Gm16137, Rims2, Zfpm2, Sybu, Trps1, Rad21, Med30, Samd12, Gm26684, Taf2,
Mtbp, Mrpl13, Has2os, Fam91a1, Tyw2, Sqle, ENSMUSG00000099295, Adcy8, Efr3a, Kcnq3, Gm27242, St3gal1, Khdrbs3, Peg13, Trappc9, Mroh5, Adgrb1, ENSMUSG00000093340, 4933427E11Rik, Jrk, Lynx1, Zfp41, Rhpn1, Naprt, Pycr3,
Zfp707, Iqank1, Smpd5, Sharpin, Maf1, Hgh1, Mroh1, Catsperq, Slc39a4, Slc33a2, C030006K11Rik, Zfp7, Gm49527, Gm35933, Gm49540, ENSMUSG00000116413, Foxred2, Pvalb, Tst, Mpst, Kctd17, Gm36738, Card10, ENSMUSG00000097085, Gga1,
Lgals1, Mir6956, Gm10865, Gcat, Micall1, Sox10, Pick1, Gm49486, Tmem184b, Kcnj4, Kdelr3, Dmc1, Gtpbp1, Sun2, Gm16576, Dnal4, Nptxr, Cbx6, Apobec3, Cbx7, Sack1f, Mrtfa, 4930483J18Rik, Mchr1, Xpnpep3,
St13, Ep300, ENSMUSG00000080527, Csdc2, Pmm1, Shisa8, Smim45, Gm29019, Rrp7a, ENSMUSG00000075511, Bik, Sult4a1, Pnpla3, Arhgap8, Gm20556, Upk3a, Gm49523, Ppara, Mir6958, C230037L18Rik, Shank3, Slc2a13, Lrrk2, Adamts20, Tmem117,
Nell2, D030018L15Rik, 4833422M21Rik, Amigo2, Hdac7, Vdr, Cacnb3, Wnt10b, ENSMUSG00000116223, 4930578M01Rik, C1ql4, Spats2, Prpf40b, Nckap5l, Aqp6, Gm17349, ENSMUSG00000116250, Lima1, Tmt1a, Slc11a2, Csrnp2, Smagp, Tmdd1, AU021063, Nr4a1,
Gm49499, Krt80, Krt7, Gm671, Gm49501, Gm36026, Tns2, Igfbp6, Gm9918, Slc61a1, Prr13, Map3k12, Hoxc10, Hoxc4, Gm10830, ENSMUSG00000101356, Nfe2, Zfp597, ENSMUSG00000005983, Ift38, ENSMUSG00000103481, Crebbp, Glis2, Nmral1, Cdip1,
Mgrn1, Alg1, Eef2kmt, ENSMUSG00000008658, Usp7, Grin2a, Gm49455, Socs1, Tnp2, Prm2, Ercc4, Parn, Pdxdc1, Marf1, Nde1, Myh11, Abcc1, Snai2, Prkdc, Mcm4, Fgd4, Top3b, Thap7, Gm49785, Slc7a4,
Klhl22, AA914427, Tbx1, Gm49601, 2510002D24Rik, Gm28539, B3gnt5, A930003A15Rik, ENSMUSG00000099233, Gm49598, Parl, Abcc5, Dvl3, Eif4g1, Clcn2, Tmem41a, Senp2, Igf2bp2, Etv5, Gm15651, Eif4a2, Masp1, Rtp4, Gm45338, Lpp,
Cldn1, Ccdc50, Fgf12, 9030404E10Rik, Acap2, Tnk2os, Fyttd1, Slc12a8, Ccdc14, Hacd2, ENSMUSG00000116840, Pdia5, Slc49a4, Hspbap1, Kpna1, ENSMUSG00000086324, Fam162a, Mix23, Casr, Rabl3, Gtf2e1, Poglut1, Tmem39a, Lsamp, Gap43,
Atp6v1a, Usf3, Atg3, Slc35a5, Btla, Tagln3, Phldb2, Plcxd2, ENSMUSG00000022639, Zbtb11, ENSMUSG00000102101, Senp7, Tmem45a, Gm15839, Col8a1, Cpox, ENSMUSG00000089685, Nsun3, Gm25986, Chmp2b, Cadm2, Robo1, Hspa13, Cxadr, Cyyr1,
Urb1, Eva1c, A930006K02Rik, Gm49626, Gm49625, Gart, Itsn1, Cbr3, Dop1b, Vps26c, Brwd1, Hmgn1, Lca5l, Pcp4, Dscam, Ripk4, Tmem242, Zdhhc14, ENSMUSG00000023809, Rnaset2a, Gm49673, Mpc1, Sft2d1, 4930506C21Rik, Gm49987,
T2, T, Pde10a, 6530411M01Rik, Qki, Pacrg, Thbs2, Gm5091, Gm7177, Prdm9, Chd1, Riok2, Gm53028, Lix1, Lnpep, Zfp995, Zfp947, Zfp994, Zfp944, Zfp758, Zfp946, Mmp25, Cldn6, Pkmyt1, Srrm2,
ENSMUSG00000085185, Ntn3, Abca3, Abca17, Pgp, Caskin1, Rab26, ENSMUSG00000117423, Jpt2, Cramp1, Ift140, Tsr3, Gnptg, Gng13, Jmjd8, Wdr90, Mcrip2, Mettl26, Wfikkn1, Nme4, Pgap6, ENSMUSG00000118107, Bnip1, Nkx2-5, Phf1,
Cuta, Ggnbp1, Bak1, Gm10505, Hmga1, Gm49774, Smim29, ENSMUSG00000116884, Nudt3, Gm49741, Pacsin1, ENSMUSG00000086485, Tcp11, Gm50238, Tulp1, ENSMUSG00000066170, ENSMUSG00000097714, Srpk1, Mapk13, Srsf3, Gm16196, ENSMUSG00000117007, ENSMUSG00000117050, Rab44, ENSMUSG00000117592,
Fgd2, Gm36199, ENSMUSG00000117575, Pim1, Tmem217b, Gm50017, Glo1, Glp1r, Gm50249, Rsph1, Pde9a, Gm50102, Wdr4, Gm50103, Ephx3, Cyp4f15, Gm50046, Cyp4f13, Zfp563, Zfp81, Zfp101, Hnrnpm, Marchf2, BC051226, Daxx,
Tapbp, Gm19412, H2-K2, AA388235, H2-K1, Hsd17b8, Tap1, Psmb9, H2-Ab1, ENSMUSG00000082103, Tsbp1, Msh5, Ly6g6e, Bag6, Atp6v1g2, Nfkbil1, Ddx39b, Gm22589, H2-Q6, ENSMUSG00000086867, Ier3, Nrm, Ppp1r18, 2310061I04Rik, Gm16279,
Atat1, Mir1894, ENSMUSG00000092368, H2-T23, H2-T13, ENSMUSG00000073405, BC023719, Trim39, Ppp1r11, Or2i1, Gm49857, ENSMUSG00000117011, Pla2g7, Clic5, Mymx, Mrpl14, Tmem63b, Vegfa, Dnph1, Srf, Gnmt, Cnpy3, ENSMUSG00000089208, Cimip3, Taf8,
Foxp4, Apobec2, Lrfn2, Dazl, Satb1, Rab5a, St6gal2, Shd, Mpnd, Dpp9, Fem1a, Uhrf1, Rpl36, Nrtn, Mllt1, Clpp, Gtf2f1, ENSMUSG00000109739, Crb3, Tubb4a, Tnfsf9, Gm11110, Trip10, Pja2, Ppp4r1,
Mtcl1, Gm49937, Ptprm, 2410021H03Rik, Zbtb14, Gm20703, Emilin2, Smchd1, Clip4, Alk, Ehd3, Srd5a2, Memo1, Yipf4, Ttc27, Fez2, Vit, Strn, Qpct, Dhx57, Morn2, Arhgef33, Gm10190, ENSMUSG00000117375, Map4k3,
ENSMUSG00000054957, Tmem178, Cox7a2l, Mta3, ENSMUSG00000117611, ENSMUSG00000117446, Gm19696, Zfp36l2, Abcg8, Six3os1, Epas1, Mcfd2, 0610012D04Rik, Epcam, Msh6, Ston1, ENSMUSG00000073367, Crem, Mir1893, Gm28529, Thoc1, Esco1, Abhd3, 4930563E18Rik, Rbbp8,
Gm50069, Npc1, Lama3, Ttc39c, Cabyr, Gm49970, Zfp521, Dsc2, Dsg2, Klhl14, 4930426D05Rik, Zfp397, Ino80c, Mocos, Celf4, Syt4, Slc25a46, ENSMUSG00000092124, Bin1, ENSMUSG00000097413, Epb41l4aos, Gm23639, Gm10548, Pkd2l2, Kdm3b,
Reep2, Sil1, Gm50149, Mzb1, Gm50399, Gm50405, Nrg2, Hbegf, Slc35a4, Apbb3, Ndufa2, Ik, 3222401L13Rik, Pcdhgb6, Pcdhga10, Pcdhgb7, Gm26672, Gm29994, Gnpda1, Fgf1, Nr3c1, Kctd16, Prelid2, Sh3rf2, Lars1,
Rbm27, Gm4013, Stk32a, Dpysl3, Jakmip2, A930012L18Rik, Mcc, Kcnn2, Ccdc112, Ticam2, Ap3s1, Atg12, Lvrn, Dtwd2, Gm16283, ENSMUSG00000086600, Srfbp1, C330018D20Rik, Megf10, Prrc1, Chsy3, Synpo, Ndst1, Arsi, Bvht,
Pcyox1l, Afap1l1, Ablim3, Apcdd1, Gm50128, Wdr7, St8sia3os, Zfp532, Rax, Lman1, Gnal, Mppe1, Spire1, Psmg2, Cep76, Ptpn2, Mc5r, Dcc, Smad4, Elac1, Mapk4, Myo5b, Gm20544, Smad2, St8sia5,
ENSMUSG00000073532, Haus1, Setbp1, Rbfa, Hsbp1l1, ENSMUSG00000097593, Gm10524, Gm30889, Zfp516, Neto1, Gm45871, Tcirg1, Unc93b1, ENSMUSG00000024869, Gm16312, Nudt8, 4833408A19Rik, Doc2g, Gstp1, ENSMUSG00000093346, Ankrd13d, Rhod, A930001C03Rik, 2010003K11Rik, Actn3,
Zdhhc24, Mrpl11, Gm54420, B4gat1, Gm50388, Brms1, Klc2, ENSMUSG00000117710, Fosl1, Cfl1, Gm16538, Ltbp3, Tigd3, Dpf2, Gm42067, Capn1, Syvn1, Gpha2, Cdc42bpg, Map4k2, Nrxn2, Esrra, Gpr137, Bad, Plcb3,
Macrod1, Mark2, Plaat3, Slc3a2, Tex54, Tmem223, Gng3, Ints5, B3gat3, Ahnak, Asrgl1, ENSMUSG00000024658, Gm50324, Gm50345, Myrf, Lrrc10b, Vps37c, Ccdc86, Psat1, Vps13a, ENSMUSG00000046388, Prune2, Gm50277, Rorb, Zfand5
